Organism: Homo sapiens
Source: Enrichr library Rummagene kinases
Set type: gene sets mined from supplementary tables of open-access papers
Resource: https://rummagene.com/

Genes (138):
BACE2, EPHB2, PARS2, WIPF1, GALNT3, KCNJ4, TMEM198, MIXL1, SOX21, HCFC1R1, CYSRT1, ERBIN, RAB26, ATP5PD, MNX1, NEU1, TMEM256, SAPCD1, KSR2, ENOX1, IRS1, RASGRP2, MDFI, INPP5J, CCDC8,
DYRK2, NOXO1, HAGHL, BMP8B, KIT, HMGA1, REXO1, NLGN2, ADI1, GJC2, USF2, IFT80, ZAP70, CASTOR1, SENP6, TRIM65, DBN1, MS4A15, TRIM11, BHLHE23, SCRT1, PTPRCAP, SOHLH1, ZIC2, MYT1,
KIFC2, PLEKHA7, ANXA9, UBQLN1, YAF2, THOP1, PTPN2, BRME1, PPP1R14A, CRIP2, MAP3K5, MAGI1, UPB1, TGFBR3, TBX15, FUS, ARHGAP40, HIC1, SACK1H, XKR5, ZBTB7A, ANTKMT, AXIN2, TMEM89, HOXB7,
TBC1D24, SYNGR1, SMC4, TIAM1, GRM8, TEF, KLF16, TSPAN9, TFAP2C, CPEB2, GSE1, UHRF1, KCTD2, SOX17, RBM33, YWHAZ, SLC33A2, ARHGAP45, NHSL3, INPP5E, ZCCHC2, CCDC6, ENTREP2, AMH, GFER,
NXPH4, ANKRD13D, CASKIN2, DLX2, BMP8A, CC2D1A, RNF208, MYOZ3, METRNL, C2CD2L, BICRA, INSM2, SSU72, TSEN54, MTHFD1L, NTN3, DNAH9, HELZ, ARID1B, FKBP10, PITPNM3, PIGQ, ADSS1, AGRN, MOB3A,
SSBP4, P3H4, IZUMO4, NFAT5, SHISAL2A, CTDSP2, FAAP100, TTLL10, KCNT1, TRAM1, TMC8, ANKH, PLXNB2

Gene set: PMC4275180-pbio.1002026.s016.xlsx-Sheet1-KDM3A HS - Binding Gene MAP3K14
Study: PMC4275180
